Relations of Homo sapiens GZMH in curated interaction databases, through Pathway Commons

GZMH interacts with ACSF2 (BioGRID) [PMID 33961781]; ANTXR1 (BioGRID) [PMID 33961781]; ARFGEF1 (BioGRID) [PMID 33961781]; ARFGEF2 (BioGRID) [PMID 33961781]; ATP12A (BioGRID) [PMID 33961781]; ATP1A3 (BioGRID) [PMID 33961781]; CLSTN3 (BioGRID) [PMID 33961781]; CNNM4 (BioGRID) [PMID 33961781]; DCK (BioGRID) [PMID 33961781]; DDX41 (BioGRID) [PMID 33961781]; DENND11 (BioGRID) [PMID 33961781]; FANCD2 (BioGRID) [PMID 33961781]; FANCI (BioGRID) [PMID 33961781]; FASTKD5 (BioGRID) [PMID 33961781]; FBXO2 (BioGRID) [PMID 33961781]; FCSK (BioGRID) [PMID 33961781]; FGF13 (BioGRID) [PMID 33961781]; GALNS (BioGRID) [PMID 33961781]; GALNT12 (BioGRID) [PMID 33961781]; GGT7 (BioGRID) [PMID 33961781]; HAX1 (BioGRID) [PMID 33961781]; HEATR1 (BioGRID) [PMID 33961781]; HEATR6 (BioGRID) [PMID 33961781]; HSPA5 (BioGRID) [PMID 33961781]; INTS1 (BioGRID) [PMID 33961781].
GZMH interacts with INTS2 (BioGRID) [PMID 33961781]; INTS4 (BioGRID) [PMID 33961781]; INTS5 (BioGRID) [PMID 33961781]; IPO13 (BioGRID) [PMID 33961781]; IRAK1 (BioGRID) [PMID 33961781]; KDELR2 (BioGRID) [PMID 33961781]; MAGEA2 (BioGRID) [PMID 33961781]; MAGEA2B (BioGRID) [PMID 33961781]; MROH1 (BioGRID) [PMID 33961781]; NLGN2 (BioGRID) [PMID 33961781]; NUBPL (BioGRID) [PMID 33961781]; PANK4 (BioGRID) [PMID 33961781]; PASK (BioGRID) [PMID 33961781]; PDXDC2P (BioGRID) [PMID 33961781]; PEX1 (BioGRID) [PMID 33961781]; POLD3 (BioGRID) [PMID 33961781]; POMGNT1 (BioGRID) [PMID 33961781]; PON2 (BioGRID) [PMID 33961781]; PRKN (BioGRID) [PMID 35256949]; PRSS8 (BioGRID) [PMID 33961781]; RCN2 (BioGRID) [PMID 33961781]; RHOT1 (BioGRID) [PMID 33961781]; RNF123 (BioGRID) [PMID 29676528]; SARDH (BioGRID) [PMID 33961781]; SDF2L1 (BioGRID) [PMID 33961781].
GZMH interacts with SLC1A1 (BioGRID) [PMID 33961781]; SPINT1 (BioGRID) [PMID 33961781]; SPNS1 (BioGRID) [PMID 33961781]; SSB (BioGRID) [PMID 19039329]; STK26 (BioGRID) [PMID 33961781]; SURF1 (BioGRID) [PMID 33961781]; TBC1D8 (BioGRID) [PMID 33961781]; TCP11L1 (BioGRID) [PMID 33961781]; TM9SF4 (BioGRID) [PMID 33961781]; TRMT44 (BioGRID) [PMID 33961781]; TTC27 (BioGRID) [PMID 33961781]; TUBA1A (BioGRID) [PMID 33961781]; TUBA1C (BioGRID) [PMID 33961781]; TUBA4A (BioGRID) [PMID 33961781]; TUBB (BioGRID) [PMID 33961781]; TUBB3 (BioGRID) [PMID 33961781]; TUBB4A (BioGRID) [PMID 33961781]; TUBB8 (BioGRID) [PMID 33961781]; TYSND1 (BioGRID) [PMID 33961781]; UBE3C (BioGRID) [PMID 33961781]; VWDE (BioGRID) [PMID 33961781]; ZNG1A (BioGRID) [PMID 33961781]; ZNG1B (BioGRID) [PMID 33961781]; ZNG1C (BioGRID) [PMID 33961781].